# marie

Organism: Homo sapiens
Source: Harmonizome dataset GeneRIF Biological Term Annotations
Set type: biological term
Association: gene-biological term associations from literature-supported statements describing functions of genes
Measurement: association by literature curation

Genes (9):
- EPS8L3 (EPS8 signaling adaptor L3)
- GDAP1 (ganglioside induced differentiation associated protein 1)
- GJB1 (gap junction protein beta 1)
- HR (HR lysine demethylase and nuclear receptor corepressor)
- MFN2 (mitofusin 2)
- MPZ (myelin protein zero)
- MT-ATP6 (mitochondrially encoded ATP synthase 6)
- NEFL (neurofilament light chain)
- SOD1 (superoxide dismutase 1)
